SNORD87 (Homo sapiens): relations recorded in curated interaction databases

SNORD87 interacts with RIGI (BioGRID) [PMID 32513696]; RNA28S5 (IntAct) [PMID 27184079]; TNIP2 (BioGRID) [PMID 27609421].